Organism: Rattus norvegicus
Source: Rat Genome Database disease ontology annotations
Evidence codes: ISO sequence orthology; ISS sequence or structural similarity

Genes annotated directly (13):
- Large1 (LARGE xylosyl- and glucuronyltransferase 1): ISS from MouseDO
- Lum (lumican): ISO from CTD PMID:12868502
- Col3a1 (collagen type III alpha 1 chain): ISO from CTD PMID:12868502
- Gstt2 (glutathione S-transferase theta 2): ISO from CTD PMID:12868502
- Dcn (decorin): ISO from CTD PMID:12868502
- Hspa4 (heat shock protein family A (Hsp70) member 4): ISO from CTD PMID:12868502
- Eln (elastin): ISO from CTD PMID:12868502
- Slc25a4 (solute carrier family 25 member 4): ISO PMID:15551024
- Cdkn1a (cyclin-dependent kinase inhibitor 1A): ISO from CTD PMID:12868502
- Hspa1a (heat shock protein family A (Hsp70) member 1A): ISO from CTD PMID:12868502
- Dux4 (double homeobox 4): ISO from CTD PMID:22796148
- Acan (aggrecan): ISO from CTD PMID:12868502
- Fat1 (FAT atypical cadherin 1): ISS from MouseDO

Further genes annotated to more specific terms (11):
Adss1, Dnmt3b, Dysf, Frg1, Lrif1, Pura, Rtn2, Ryr1, Smchd1, Tk2, Xk

Disease: facioscapulohumeral muscular dystrophy
An autosomal dominant degenerative muscle disease characterized by slowly progressive weakness of the muscles of the face, upper-arm, and shoulder girdle. The onset of symptoms usually occurs in the first or second decade of life. Affected individuals usually present with impairment of upper extremity elevation. This tends to be followed by facial weakness, primarily involving the orbicularis oris and orbicularis oculi muscles. (Neuromuscul Disord 1997;7(1):55-62; Adams et al., Principles of Neurology, 6th ed, p1420)
Identifier: DOID:11727
Synonyms: facioscapulohumeral atrophies; facioscapulohumeral atrophy; Facio-Scapulo-Humeral Dystrophy; facioscapulohumeral muscular dystrophies; Facioscapulohumeral Type Progressive Muscular Dystrophy; Facioscapuloperoneal Muscular Dystrophy
Parent terms: is a muscular dystrophy
Child terms with annotated genes: facioscapulohumeral muscular dystrophy 3 (1); facioscapulohumeral muscular dystrophy 4 (1); facioscapulohumeral muscular dystrophy 1 (2); facioscapulohumeral muscular dystrophy 2 (7); Scapulohumeral Muscular Dystrophy (2)
